# Moderately Differentiated Squamous Cell Carcinoma

Organism: Homo sapiens
Source: Harmonizome dataset DisGeNET Gene-Disease Associations
Set type: disease
Association: gene-disease associations curated from genetic association studies
Measurement: genetic association by data aggregation from genome-wide association and other genetic association studies

Genes (7):
- VEGFA (vascular endothelial growth factor A)
- BSG (basigin (Ok blood group))
- TP53 (tumor protein p53)
- SMARCB1 (SWI/SNF related BAF chromatin remodeling complex subunit B1)
- CTNNB1 (catenin beta 1)
- ODC1 (ornithine decarboxylase 1)
- PTGS2 (prostaglandin-endoperoxide synthase 2)

Link: https://www.disgenet.org/browser/0/1/0/C0748968
